Organism: Homo sapiens
Source: Probes & Drugs

Targets (11):
- HDAC11 (histone deacetylase 11): cellular pActivity 7.55
- HDAC10 (histone deacetylase 10): cellular pActivity 7.55
- HDAC8 (histone deacetylase 8): cellular pActivity 7.55
- HDAC9 (histone deacetylase 9): cellular pActivity 7.55
- HDAC1 (histone deacetylase 1): cellular pActivity 7.55
- HDAC7 (histone deacetylase 7): cellular pActivity 7.55
- HDAC4 (histone deacetylase 4): cellular pActivity 7.55
- HDAC5 (histone deacetylase 5): cellular pActivity 7.55
- HDAC3 (histone deacetylase 3): cellular pActivity 7.55
- HDAC6 (histone deacetylase 6): cellular pActivity 7.55
- HDAC2 (histone deacetylase 2): cellular pActivity 7.55

Compound: PD129278
